# SEBOX (SEBOX homeobox)

Organism: Homo sapiens
Source: ChEA3 tissue library, circulatory
Content: genes co-expressed with the factor in samples of this tissue

Co-expressed genes (300):
DNM1P38, PHB1P12, H2BC21, NDUFA9P1, RTL1, RP11-57B24.2, H4C8, PRDX2P3, RP11-139E19.2, H4C2, H2BC14, H3C11, CTD-2522E6.4, H4C1, RP11-98J23.2, AKR1E2, CA15P1, NTN3, H4C5, AC011406.2, ANKRD30BL, H2BC15, U91328.2, AP004289.1, CTF2P,
PLCG2, RP13-672B3.5, RPS3P2, H2BC6, RP11-506H20.2, LDHAL6B, AC003989.4, H2AC6, RP11-631M21.7, H2BC5, RP11-169K17.2, KRT18P31, AC006499.4, TAS1R3, H3C6, RP3-522J7.5, H2AC13, H4C16, H3C2, H2BC18, GLRX5, RP11-603K19.1, H2BC9, H3C7, RBSN,
H2BC10, PPEF2, RP11-46A10.6, CYP2T1P, AC109631.1, H2BC3, RBPMSLP, H2BC26, EEF1DP7, H2BC12, RP11-439M15.1, H2AC20, PHB1P6, DHX8, H2BC4, RP11-359B20.1, RPL17P40, CTD-2547E10.3, RP11-117N2.2, H2AC16, PPP1R1AP1, RP11-182E14.1, NBAS, H2BC17, RP1-66H9.1,
H2BC13, MARCKSL1P1, SMG1P6, DNM1P47, INVS, MTND5P17, H1-2, RP11-430C7.2, ACOX1, RXFP4, HMGN2P35, RAB5CP1, RBM15, RP11-17E4.1, H2AC21, USP17L24, USP17L25, USP17L26, SAMD11P1, H3C8, RP11-689J19.1, RETREG3, CTD-2545G14.2, AC005086.3, CLPB,
GLUD1, INTS4, AC017028.1, RIMKLBP2, ANKRD27, RP11-155N3.4, LENEP, RP5-1065J22.4, RP11-12A20.4, HMGN1P12, H3C1, H2BC11, RP11-345I18.1, POLHP1, AIG1P1, MTMR4, H2AC12, H2AC7, RP11-511P7.4, RP11-479I16.2, RELL1, OR7E13P, RP11-745A24.1, TYRO3P, IFT172,
RP11-214J9.1, KLHL11, RP11-98D18.7, CDC42EP3P1, GPR79P, RPL12P31, H3C15, H3C14, RP11-700F16.2, H4C11, PLLP, PPP1R26P1, RIMBP3, MDN1, AF196972.3, RP11-673D15.8, AP004290.1, CIMIP7, ZBTB32, RP11-106E7.1, TMEM256P2, AC108059.4, EML2, AF131215.1, PHB1P2,
RP11-416A17.1, AC124312.1, H2AC17, RP11-476I15.5, RP11-5N19.3, SNRPCP4, FOCAD, PLEKHG6, RP11-486G15.1, RP11-375N9.2, FTH1P24, H4C14, H1-5, TAS2R50, RP11-299J3.6, RP11-324F21.1, ELOBP4, H1-4, SACK1A, H3C10, MRPL51P2, AC012066.1, RP11-175B9.2, AC006195.2, RP11-239C9.1,
ZNF460, TMX2P1, SLC2A3P4, MCCD1, CBY3, FDPSP7, AC127070.1, RP11-317B17.4, GUSBP9, SMG1P5, CYP51A1P3, H3C13, H2AC19, RPL39P26, LGR6, RP11-451F14.1, ZNF805, RP11-403D15.1, PGAM1P11, FBXO21, ZSCAN20, H3C3, BTBD10P2, H2BC8, RP11-451H23.1,
NDUFA3P1, RPL7AP65, RP1-34B20.21, H4C4, RP11-635N19.2, ULK4, RP11-235P11.1, RPL7AP2, CTB-20D2.1, RP11-108M11.3, PMS2P3, EXOC4, H3C4, BLACE, SLC25A39P1, SNX29P1, AC011742.3, RP11-231C14.6, CEP192, H3P4, AC007279.2, CTC-527H23.1, JTBP1, RP11-56P9.11, H2BC7,
RP11-212D19.5, GOLGA3, DUTP7, MZT1P1, CTBP2P8, AC005042.2, RP11-644F5.12, SPTBN1, CTB-159G17.4, H2AC11, RPL7L1P12, RP11-263C24.3, ELP3, GTF3C1, H3-7, RP11-123C21.3, RPL13P4, SAMD13, ECEL1P3, WFIKKN1, RP11-211A18.1, H2AC8, RP11-174F8.1, H4C13, CSNK1G2P1,
TTC5, RP11-477L16.2, ATP1B1P1, H2AC4, AC130709.1, RP11-419N10.6, AMFR, TRIM35, RP3-477O4.5, COX5BP3, HERC1, AC006499.5, ENPP7P1, RP11-176H8.1, OR10N1P, RP5-979D14.1, ZNF75A, RP3-355L5.3, RP11-43P8.2, ATP6V0E1P1, ZNF132, KRT8P29, RP13-1056D16.2, LETM1, CEP295NL,
RP11-305E17.4, CYCSP40, RP6-191P20.3, HTR1DP1, FP325331.1, INTS10, VPS16, ASS1P5, RP11-39E3.5, H2AC14, AC004945.1, RP11-767L7.2, BOD1P1, AC012314.19, KDM5A, OR2A1, BANF1P1, RP11-15E18.5, RP11-613M10.8, PABPN1L, COP1, ATP6V1A, STMN4, ENPP7P12, CDHR5
